Pathway: Positive regulators of egfr signaling pathway (EGFR-P)
Species: Drosophila melanogaster
Database: FlyBase signaling pathways
Identifier: FBgg0000956
Parent terms: subgroup of Egfr signaling pathway (EGFR-RTK)

Members (17):
Usp47 mir-ban mir-7 Src42A mir-998 Src64B Ama GEFmeso Rgl RalGPS edl Rala rau Vps4 step mop Socs44A
